GO term: cellular response to selenite ion
Species: Homo sapiens
Database: Gene Ontology annotations
Description: Any process that results in a change in state or activity of a cell (in terms of movement, secretion, enzyme production, gene expression, etc.) as a result of a selenite ion stimulus.
Identifier: GO:0072715
Parent terms: is a response to selenite ion; is a cellular response to oxygen-containing compound
Aspect: biological process
Evidence codes: IEA electronic annotation

Genes annotated directly (1):
- EIF4A3 (eukaryotic translation initiation factor 4A3): involved in, IEA
